metal-dependent deubiquitinase activity
Dictyostelium discoideum, Gene Ontology annotations

An metal-dependent isopeptidase activity that cleaves ubiquitin from a target protein to which it is conjugated.

Identifier: GO:0140492
Synonyms: metal-dependent ubiquitin-like hydrolase activity; metal-dependent ubiquitinyl-like hydrolase activity
Parent terms: is a metallopeptidase activity; is a deubiquitinase activity
Aspect: molecular function
Evidence codes: IBA biological aspect of ancestor; IEA electronic annotation

Genes annotated directly (1):
- DG1039 (MPN/PAD-1 domain-containing protein): enables, IEA

Genes annotated directly: enables, IBA (4):
- CSN5 (COP9 signalosome complex subunit 5)
- eIF3s3 (Mov34/MPN/PAD-1 family protein)
- eIF3s5 (Mov34/MPN/PAD-1 family protein)
- psmD14 (26S proteasome non-ATPase regulatory subunit 14)
